Aortic Aneurysm, Giant Congenital
Rattus norvegicus, Rat Genome Database disease ontology annotations

Identifier: DOID:9002883
Parent terms: is a aortic aneurysm
Child terms with annotated genes: PHACE Association (1)
Evidence codes: ISO sequence orthology

Genes annotated directly (1):
- Braf (B-Raf proto-oncogene, serine/threonine kinase): ISO from ClinVar PMID:16523510
